Organism: Homo sapiens
Source: ChEA3 tissue library, colon
Content: genes co-expressed with the factor in samples of this tissue

Co-expressed genes (300):
MDP1, CWC15, POLDIP2, AGAP13P, ST7, NKAPP1, UBXN8, TEN1, FTCDNL1, AL135791.1, RP11-111F5.5, FIGNL2, UBE2Q2P6, ENHO, GLUD1P2, RP11-834C11.7, RP11-43F13.1, ANKRD20A11P, CCL27, RSU1P2, AC096579.13, MISFA, PAIP2, ANKRD20A17P, CTD-2574D22.6,
PFN1P4, RP11-1223D19.1, SERHL2, SNAPC5, RP11-343C2.7, ALG1L2, RAB40AL, AC025263.3, RP11-182J1.14, ACYP2, FAM86HP, CEP164P1, AAMDC, SLC25A24P1, RP11-50E11.2, TIRAP, RP11-340E6.1, RP11-551L14.8, UBE2L2, RPL23AP53, DCST1, CCDC192, ADAM20P1, LBX2, PDZK1P1,
KIZ, HCG22, BP-2171C21.2, ZDHHC4, RP11-353N4.5, NUPR2, ZC3H10, HMGB1P35, ST3GAL1P1, BP-2189O9.2, ZNF512, RP11-55J15.2, NBPF5P, KIF28P, MED28P7, MRPS31P5, RP11-64D22.5, TTC36, THTPA, HMGN2P27, SUGT1P3, LIAT1, RP3-465N24.5, LINC00674, ULK4P2,
SMURF2P1, NR2E3, RP11-755J8.1, RP11-690I21.3, CTD-2313N18.7, DLGAP2, KRT89P, DASS-23B5.1, RP11-586K12.13, CTD-2285G11.1, PFN1P10, AC016582.2, RP11-440I14.4, PTCHD3P1, AC018804.6, RP11-119J18.1, RP11-403I13.9, XX-FW81066F1.2, ENPP7P1, CHRNA5, IFITM4P, TDH, RP11-23J9.7, RP11-23J9.6, RP11-369J21.13,
KCNK4, FBP2, HSFY2, RP11-553K23.2, AC004381.8, NKX2-2, ZNF705EP, GLUD1P6, RFPL2, FAM25A, CLEC20A, DEFB109D, RP11-17M15.2, CTXN2, RP11-480I12.9, CTD-2207L17.1, RP11-330M2.4, DEFB109B, RFPL1, FAM238A, RP11-262H14.11, PFN1P6, ENPP7P3, PFN1P3, PPP1R2P1,
DEFB131A, HMGN2P47, RP11-157L3.6, PZP2P, RP11-885B4.2, PCBP2P1, RP11-119D9.4, CTC-295J13.3, FAM25BP, ENPP7P7, OR5BK1P, RP11-481L19.3, RP3-511B24.5, RP11-382B18.5, RP11-402G3.3, GIMD1, ATE1OSP, TRGV1, RP13-210D15.4, ENPP7P14, MRPL35P3, C5orf67, SPINK7, RP1-172N19.1, AC144568.4,
CR848007.2, RP11-403I13.4, RP11-15B24.3, RP11-727A23.8, RP11-508N22.9, MOXD2P, CCDC179, AC007228.8, AC000095.12, GOLGA8M, RP11-84A14.6, RP11-74M13.5, PGBD4P3, RP11-141C7.5, RP5-937E21.8, AP005242.1, RP11-403P17.5, GPR79P, RP11-433C9.3, OR52H2P, AC131097.4, VPS11, RP11-204M4.2, TEX21P, CLDN34,
RP11-1221G12.2, BAALC, RP11-481L19.2, ANTXRLP1, BMS1P7, AC092835.2, HMGN2P38, RP11-303G3.6, AC090958.5, RP13-210D15.9, AC213203.1, AP002884.2, RP11-260N14.1, FAM187B2P, AGAP10P, PARP4P3, ERLEC1P1, DEFB109A, PRSS51, CD99P1, MBLAC1, RPL13P6, FAM91A3P, RPS21P4, RP11-274B21.13,
RP11-12A20.11, AC055876.1, RPSAP41, AC010642.2, METTL21EP, RP11-214K3.25, RP11-266K4.1, OR2A1, KHDRBS2, ANKRD18CP, RPS4XP16, LA16C-306E5.2, GPR146, AC009120.3, AC073135.8, CICP6, ETDB, HMGN2P35, ZNF839P1, AC130709.1, RP13-512J5.1, OR8T1P, WEE2, BMS1P4, CYP4A26P,
RP11-404P21.9, ENPP7P2, RP11-505K9.4, RP11-343C2.9, FAM25G, ZNF705A, RP11-894J14.5, PTP4A1P6, NOL12, SPDYE18, CEACAM20, NPPA, RP11-475I24.9, ZNF596, RP13-33H18.1, BBOF1, INHCAP, CDRT15, OR5AH1P, SULT1A3, PGA5, RP4-614O4.11, TRIM26BP, PFN1P8, CTC-459F4.6,
GRIFIN, ACOT6, KRT73, ANOS2P, AC005779.2, RP11-192I24.1, RP11-402G3.5, AC010547.9, CDC50CP, BMS1P2, AC023908.1, RP11-100G15.10, RP11-98L12.2, NFATC3, RAB28P5, BMS1P3, ALX3, ENPP7P4, OR6E1P, TMEM191C, SLC6A21P, SIGLEC22P, OR52V1P, MIPEPP3, UBE2Q2P11,
UOX, RP11-474N8.9, MGAM2, SYT16, GABARAPL3, NUP210P3, CPLX3, PPP1R2P2, PRIM2, BPHL, SNRPCP3, NKX6-2, AC114737.3, SPTLC1P1, ZCCHC18, SLC71A3P, RP11-128B16.5, H3P4, SERTM2, CSPG4P13, TSSK2, KRTAP5-11, RP5-875O13.6, FAM182B, WASHC2FP

Transcription factor: CENPBD1 (CENPB DNA-binding domain containing 1, pseudogene)
